Organism: Homo sapiens
Source: Alliance of Genome Resources disease annotations
Evidence codes: IAGP association of genotype and phenotype; IEA electronic annotation

Associated genes (1):
- TRIM37 (tripartite motif containing 37): implicated, IAGP | implicated via orthology, IEA based on Trim37 (Mmu)

Disease: mulibrey nanism
A syndrome that is characterized by global growth retardation of the muscle, liver, brain and eyes as well as constrictive pericarditis and has material basis in mutations in the TRIM37 gene.
Identifier: DOID:0050436
Synonyms: MUL; mulibrey growth disorder; mulibrey nanism syndrome; muscle liver brain eye nanism; Perheentupa syndrome; pericardial constriction and growth failure
Parent terms: is a autosomal recessive disease; is a syndrome; is a Dwarfism
